Disease: proximal renal tubular acidosis
Species: Danio rerio
Database: Alliance of Genome Resources disease annotations
Description: A renal tubular transport disease characterized by an inability of the distal tubule to generate a sufficiently large hydrogen ion gradient between blood and tubular fluid.
Identifier: DOID:0061165
Synonyms: proximal type RTA; renal tubular acidosis II; type II renal tubular acidosis
Parent terms: is a renal tubular acidosis
Child terms with annotated genes: proximal renal tubular acidosis-ocular anomaly syndrome (2)
Evidence codes: IEA electronic annotation

Associated genes (2):
- slc4a4a (solute carrier family 4 member 4a): implicated via orthology, IEA based on Slc4a4 (Mmu)
- slc4a4b (solute carrier family 4 member 4b): implicated via orthology, IEA based on Slc4a4 (Mmu)
